Gene group: Intraflagellar transport complexes
Species: Homo sapiens
Database: HGNC gene groups
Description: Intraflagellar transport or IFT is a bidirectional motility along axonemal microtubules that is essential for the formation ( ciliogenesis ) and maintenance of most eukaryotic cilia and flagella. It is thought to be required to build all cilia that assemble within a membrane projection from the cell surface. The process of IFT has been best characterized in the biflagellate alga Chlamydomonas reinhardtii as well as the sensory cilia of the nematode Caenorhabditis elegans. It has been suggested based on localization studies that IFT proteins also function outside of cilia.
Identifier: HGNC group 615
Child terms with annotated genes: BBSome (8); IFT-A complex (7); IFT-B complex (17)

BBSome (8):
BBIP1, BBS1, BBS2, BBS4, BBS5, BBS7, BBS9, TTC8

IFT-A complex (7):
- IFT122 (intraflagellar transport 122)
- IFT140 (intraflagellar transport 140)
- IFT43 (intraflagellar transport 43)
- TTC21A (tetratricopeptide repeat domain 21A)
- TTC21B (tetratricopeptide repeat domain 21B)
- WDR19 (WD repeat domain 19)
- WDR35 (WD repeat domain 35)

IFT-B complex (17):
IFT52 IFT54 IFT81 IFT70A IFT25 IFT20 IFT74 IFT56 IFT88 IFT57 IFT22 IFT27 IFT172 IFT46 IFT80 IFT38 IFT70B
